Transcription factor: Deaf1 (DEAF1, transcription factor)
Species: Mus musculus
Database: TFLink, small-scale evidence

Targets (1):
- Eif4g3 (eukaryotic translation initiation factor 4 gamma, 3): inferred by curator [TRRUST]; PMID 22923498, 29087512
